# primary ciliary dyskinesia 11

Organism: Homo sapiens
Source: GenCC gene-disease validity submissions

Genes (1):
- RSPH4A (radial spoke head component 4A): strong (autosomal recessive, Ambry Genetics); definitive (autosomal recessive, ClinGen) PMID:16507594 PMID:19200523; strong (autosomal recessive, Labcorp Genetics (formerly Invitae)) PMID:19200523 PMID:23993197; strong (autosomal recessive, PanelApp Australia) PMID:22448264 PMID:23798057

Identifier: MONDO:0012978
